# muscle cell projection membrane

Organism: Homo sapiens
Source: Gene Ontology annotations
Aspect: cellular component
Evidence codes: IBA biological aspect of ancestor; IEA electronic annotation

The portion of the plasma membrane surrounding a muscle cell projection.

Genes annotated directly (3):
- ARPC1A (actin related protein 2/3 complex subunit 1A): located in, IEA
- ARPC2 (actin related protein 2/3 complex subunit 2): located in, IEA
- PLEKHO1 (pleckstrin homology domain containing O1): is active in, IBA | located in, IEA

Identifier: GO:0036195
Parent terms: is a cell projection membrane; part of muscle cell projection
